Gene set: Increased Insulin Secretion MP:0003058
Species: Mus musculus
Database: Enrichr library MGI Mammalian Phenotype Level 4 2024
Set type: genes associated with a phenotype
Resource: http://www.informatics.jax.org/

Genes (42):
- Hadh (hydroxyacyl-Coenzyme A dehydrogenase)
- Tlr2 (toll-like receptor 2)
- Atxn2 (ataxin 2)
- Dpp4 (dipeptidylpeptidase 4)
- Pgr (progesterone receptor)
- Pde3b (phosphodiesterase 3B, cGMP-inhibited)
- Abcc8 (ATP-binding cassette, sub-family C member 8)
- Mir375 (microRNA 375)
- Ceacam1 (CEA cell adhesion molecule 1)
- C1qtnf9 (C1q and tumor necrosis factor related protein 9)
- Kcnh6 (potassium voltage-gated channel, subfamily H (eag-related), member 6)
- Sirt1 (sirtuin 1)
- Aqp7 (aquaporin 7)
- Kcnb1 (potassium voltage gated channel, Shab-related subfamily, member 1)
- Arfgef3 (ARFGEF family member 3)
- Thra (thyroid hormone receptor alpha)
- Ace (angiotensin I converting enzyme)
- Kcnj11 (potassium inwardly rectifying channel, subfamily J, member 11)
- Sytl4 (synaptotagmin-like 4)
- Lep (leptin)
- Ghrl (ghrelin)
- Sphkap (SPHK1 interactor, AKAP domain containing)
- Lepr (leptin receptor)
- Mapk13 (mitogen-activated protein kinase 13)
- Oprm1 (opioid receptor, mu 1)
- Irs2 (insulin receptor substrate 2)
- INS
- Insr (insulin receptor)
- Slc8a1 (solute carrier family 8 (sodium/calcium exchanger), member 1)
- C1qtnf5 (C1q and tumor necrosis factor related protein 5)
- Hprt1 (hypoxanthine phosphoribosyltransferase 1)
- Pik3cb (phosphatidylinositol-4,5-bisphosphate 3-kinase catalytic subunit beta)
- Pdzd2 (PDZ domain containing 2)
- Ccdc80 (coiled-coil domain containing 80)
- Sstr5 (somatostatin receptor 5)
- Gnao1 (guanine nucleotide binding protein, alpha O)
- Aldh1b1 (aldehyde dehydrogenase 1 family, member B1)
- Slc39a8 (solute carrier family 39 (metal ion transporter), member 8)
- Atf4 (activating transcription factor 4)
- Mir184 (microRNA 184)
- Abhd6 (abhydrolase domain containing 6)
- Slc2a4 (solute carrier family 2 (facilitated glucose transporter), member 4)
